microRNA set: UGAAGCU
Species: Homo sapiens
Database: miEAA, miRBase Seed family mature

microRNAs (1):
- hsa-miR-127-5p
